# Brain (part 4 of 5)

Organism: Homo sapiens
Source: Enrichr library Jensen TISSUES
Set type: genes or proteins expressed in a tissue or cell type
Resource: http://tissues.jensenlab.org/

Genes, continued:
PHF2, PHF20, PHF20L1, PHF21A, PHF21B, PHF23, PHF24, PHF3, PHF5A, PHF6, PHF7, PHF8, PHGDH, PHIP, PHKA1, PHKA2, PHKB, PHKG1, PHKG2, PHLDA1, PHLDA3, PHLDB1, PHLDB2, PHLPP1, PHLPP2,
PHOSPHO2, PHOX2A, PHPT1, PHRF1, PHTF1, PHTF2, PHYH, PHYHD1, PHYHIP, PHYKPL, PI16, PI4K2B, PI4KA, PI4KB, PIAS1, PIAS2, PIAS3, PIAS4, PIBF1, PICALM, PICK1, PID1, PIDD1, PIEZO1, PIEZO2,
PIF1, PIGA, PIGB, PIGC, PIGF, PIGG, PIGH, PIGK, PIGL, PIGM, PIGN, PIGO, PIGP, PIGQ, PIGR, PIGS, PIGT, PIGU, PIGV, PIGX, PIGZ, PIH1D1, PIK3AP1, PIK3C2A, PIK3C2B,
PIK3C2G, PIK3C3, PIK3CA, PIK3CB, PIK3CD, PIK3CG, PIK3IP1, PIK3R1, PIK3R2, PIK3R3, PIK3R4, PIK3R5, PIKFYVE, PIM1, PIM2, PIM3, PIMREG, PIN1, PIN4, PINK1, PIP, PIP4K2A, PIP4K2B, PIP4K2C, PIP4P1,
PIP4P2, PIP5K1A, PIP5K1B, PIP5K1C, PIP5KL1, PIPOX, PIR, PIRT, PISD, PITHD1, PITPNA, PITPNB, PITPNC1, PITPNM1, PITPNM2, PITPNM3, PITRM1, PITX1, PIWIL1, PIWIL4, PJA1, PJA2, PJVK, PKD1, PKD2,
PKD2L1, PKDCC, PKIA, PKIB, PKIG, PKLR, PKM, PKMYT1, PKN1, PKN2, PKN3, PKNOX1, PKNOX2, PKP2, PKP4, PLA1A, PLA2G12A, PLA2G15, PLA2G2A, PLA2G4C, PLA2G4F, PLA2G5, PLA2G6, PLAA, PLAAT3,
PLAAT4, PLAAT5, PLAGL1, PLAGL2, PLAT, PLAU, PLAUR, PLBD2, PLCB1, PLCB2, PLCB3, PLCB4, PLCD1, PLCD3, PLCD4, PLCE1, PLCG1, PLCG2, PLCH1, PLCH2, PLCL1, PLCL2, PLCXD1, PLCXD2, PLCXD3,
PLD1, PLD2, PLD3, PLD4, PLD5, PLD6, PLEC, PLEK, PLEKHA1, PLEKHA2, PLEKHA3, PLEKHA4, PLEKHA5, PLEKHA6, PLEKHA7, PLEKHA8, PLEKHB1, PLEKHB2, PLEKHF1, PLEKHF2, PLEKHG1, PLEKHG2, PLEKHG3, PLEKHG4, PLEKHG4B,
PLEKHG5, PLEKHH1, PLEKHH2, PLEKHH3, PLEKHJ1, PLEKHM1, PLEKHM2, PLEKHM3, PLEKHO1, PLEKHO2, PLG, PLGLB2, PLGRKT, PLIN2, PLIN3, PLIN4, PLIN5, PLK1, PLK2, PLK3, PLK4, PLK5, PLLP, PLOD1, PLOD2,
PLOD3, PLP1, PLP2, PLPBP, PLPP1, PLPP2, PLPP3, PLPP4, PLPP5, PLPP6, PLPP7, PLPPR1, PLPPR2, PLPPR3, PLPPR4, PLPPR5, PLRG1, PLS1, PLS3, PLSCR1, PLSCR3, PLSCR4, PLTP, PLXDC1, PLXDC2,
PLXNA1, PLXNA2, PLXNA3, PLXNA4, PLXNB1, PLXNB2, PLXNB3, PLXNC1, PLXND1, PM20D2, PMAIP1, PMCH, PMEL, PMEPA1, PMF1, PMFBP1, PML, PMM1, PMM2, PMP2, PMP22, PMPCA, PMPCB, PMS1, PMS2,
PMVK, PNCK, PNISR, PNKD, PNKP, PNLIPRP3, PNMA1, PNMA2, PNMA3, PNMA5, PNMA6A, PNMA8A, PNMA8B, PNN, PNO1, PNOC, PNP, PNPLA2, PNPLA3, PNPLA4, PNPLA5, PNPLA6, PNPLA7, PNPLA8, PNPO,
PNPT1, PNRC1, PNRC2, POC1B, POC5, PODN, PODXL, PODXL2, POFUT1, POFUT2, POFUT3, POFUT4, POGK, POGLUT1, POGLUT2, POGLUT3, POGZ, POLA1, POLA2, POLB, POLD1, POLD2, POLD3, POLD4, POLDIP3,
POLE, POLE3, POLE4, POLG, POLH, POLI, POLK, POLL, POLM, POLN, POLQ, POLR1A, POLR1B, POLR1C, POLR1D, POLR1E, POLR1F, POLR1G, POLR1H, POLR2A, POLR2B, POLR2C, POLR2D, POLR2E, POLR2F,
POLR2G, POLR2H, POLR2I, POLR2J, POLR2J3, POLR2K, POLR2L, POLR3A, POLR3B, POLR3C, POLR3D, POLR3E, POLR3F, POLR3GL, POLR3H, POLRMT, POM121, POM121C, POMC, POMGNT1, POMGNT2, POMK, POMP, POMT1, POMT2,
POMZP3, PON1, PON2, POP1, POP4, POP5, POP7, POPDC3, POR, PORCN, POSTN, POT1, POTEB, POTEC, POTEF, POTEG, POTEH, POTEI, POTEJ, POTEM, POU2F1, POU3F1, POU3F2, POU3F3, POU5F1,
POU5F1B, POU6F1, PPA1, PPA2, PPAN-P2RY11, PPARA, PPARD, PPARGC1A, PPARGC1B, PPAT, PPBP, PPCDC, PPCS, PPDPF, PPEF1, PPEF2, PPFIA1, PPFIA2, PPFIA3, PPFIA4, PPFIBP1, PPFIBP2, PPHLN1, PPIA, PPIAL4C,
PPIAL4G, PPIB, PPIC, PPID, PPIE, PPIF, PPIG, PPIH, PPIL1, PPIL2, PPIL3, PPIL4, PPIL6, PPIP5K1, PPIP5K2, PPL, PPM1A, PPM1B, PPM1D, PPM1E, PPM1F, PPM1G, PPM1H, PPM1J, PPM1K,
PPM1L, PPM1M, PPM1N, PPME1, PPOX, PPP1CA, PPP1CB, PPP1CC, PPP1R10, PPP1R11, PPP1R12A, PPP1R12B, PPP1R12C, PPP1R13B, PPP1R14A, PPP1R14B, PPP1R14C, PPP1R15A, PPP1R15B, PPP1R16A, PPP1R16B, PPP1R17, PPP1R18, PPP1R1A, PPP1R1B,
PPP1R1C, PPP1R2, PPP1R21, PPP1R26, PPP1R37, PPP1R3B, PPP1R3C, PPP1R3D, PPP1R3F, PPP1R7, PPP1R8, PPP1R9A, PPP2CA, PPP2CB, PPP2R1A, PPP2R1B, PPP2R2A, PPP2R2B, PPP2R2C, PPP2R2D, PPP2R3A, PPP2R3B, PPP2R3C, PPP2R5A, PPP2R5B,
PPP2R5C, PPP2R5D, PPP2R5E, PPP3CA, PPP3CB, PPP3CC, PPP3R1, PPP3R2, PPP4C, PPP4R1, PPP4R2, PPP4R3A, PPP4R3B, PPP4R4, PPP5C, PPP5D1P, PPP6C, PPP6R1, PPP6R2, PPP6R3, PPRC1, PPT1, PPTC7, PPWD1, PQBP1,
PRAF2, PRAME, PRC1, PRCC, PRCD, PRCP, PRDM1, PRDM10, PRDM11, PRDM14, PRDM15, PRDM16, PRDM2, PRDM4, PRDM8, PRDX1, PRDX2, PRDX3, PRDX4, PRDX5, PRDX6, PREB, PRELID1, PRELID3A, PRELID3B,
PRELP, PREP, PREPL, PREX1, PREX2, PRH1, PRICKLE1, PRICKLE2, PRICKLE4, PRIM1, PRIMA1, PRIMPOL, PRKAA1, PRKAA2, PRKAB1, PRKAB2, PRKACA, PRKACB, PRKACG, PRKAG1, PRKAG2, PRKAR1A, PRKAR1B, PRKAR2A, PRKAR2B,
PRKCA, PRKCB, PRKCD, PRKCE, PRKCG, PRKCH, PRKCI, PRKCQ, PRKCSH, PRKCZ, PRKD1, PRKD2, PRKD3, PRKDC, PRKG1, PRKN, PRKRA, PRKRIP1, PRKX, PRL, PRLR, PRM1, PRM2, PRMT1, PRMT2,
PRMT2IP, PRMT3, PRMT5, PRMT6, PRMT7, PRMT8, PRMT9, PRNP, PRODH, PROKR1, PROM1, PRORP, PROS1, PROSER1, PROSER3, PROX1, PRP4K, PRPF18, PRPF19, PRPF3, PRPF31, PRPF38A, PRPF38B, PRPF39, PRPF4,
PRPF40A, PRPF40B, PRPF6, PRPF8, PRPH, PRPH2, PRPS1, PRPS1L1, PRPS2, PRPSAP1, PRPSAP2, PRR11, PRR12, PRR13, PRR14, PRR18, PRR19, PRR29, PRR3, PRR35, PRR4, PRR5, PRR5-ARHGAP8, PRR5L, PRR7,
PRRC1, PRRC2A, PRRC2B, PRRC2C, PRRG1, PRRT1, PRRT2, PRRT3, PRRX1, PRSS1, PRSS12, PRSS23, PRSS3, PRSS53, PRTFDC1, PRUNE1, PRUNE2, PRXL2B, PSAP, PSAT1, PSD, PSD2, PSD3, PSD4, PSEN1,
PSEN2, PSENEN, PSG1, PSIP1, PSKH1, PSMA1, PSMA2, PSMA3, PSMA4, PSMA5, PSMA6, PSMA7, PSMA8, PSMB1, PSMB10, PSMB2, PSMB3, PSMB4, PSMB5, PSMB6, PSMB7, PSMB8, PSMC1, PSMC2, PSMC3,
PSMC3IP, PSMC4, PSMC5, PSMC6, PSMD1, PSMD10, PSMD11, PSMD12, PSMD13, PSMD14, PSMD2, PSMD3, PSMD4, PSMD5, PSMD6, PSMD7, PSMD8, PSMD9, PSME1, PSME2, PSME3, PSME3IP1, PSME4, PSMF1, PSMG1,
PSMG2, PSMG3, PSMG4, PSPC1, PSPH, PSPN, PSRC1, PSTK, PSTPIP1, PTAFR, PTAR1, PTBP1, PTBP2, PTBP3, PTCD1, PTCD2, PTCD3, PTCH1, PTCHD3, PTCHD4, PTDSS1, PTDSS2, PTEN, PTER, PTGDS,
PTGES, PTGES2, PTGES3, PTGES3L-AARSD1, PTGFRN, PTGIS, PTGR1, PTGR2, PTGR3, PTGS1, PTH2R, PTK2, PTK2B, PTK6, PTK7, PTMA, PTMS, PTN, PTOV1, PTP4A1, PTP4A2, PTP4A3, PTPA, PTPDC1, PTPMT1,
PTPN1, PTPN11, PTPN12, PTPN13, PTPN14, PTPN18, PTPN2, PTPN20, PTPN21, PTPN23, PTPN3, PTPN4, PTPN5, PTPN6, PTPN9, PTPRA, PTPRB, PTPRC, PTPRD, PTPRE, PTPRF, PTPRG, PTPRJ, PTPRK, PTPRM,
PTPRN, PTPRN2, PTPRO, PTPRQ, PTPRR, PTPRS, PTPRT, PTPRU, PTPRZ1, PTRH2, PTRHD1, PTS, PTTG1, PTTG1IP, PTX3, PUDP, PUF60, PUM1, PUM2, PUM3, PURA, PURB, PURG, PUS1, PUS3,
PUS7, PUS7L, PVALB, PVR, PWP1, PWP2, PWWP2B, PWWP3B, PXDC1, PXDN, PXK, PXMP2, PXMP4, PXN, PXYLP1, PYCR1, PYCR2, PYCR3, PYGB, PYGL, PYGM, PYGO1, PYGO2, PYM1, PYROXD1,
PYROXD2, PYURF, PZP, Q5JPA2, Q6ZUH9, Q8NAS8, QARS, QDPR, QKI, QNG1, QPCT, QPRT, QRICH1, QRSL1, QSER1, QSOX1, QTGAL, QTMAN, QTRT1, R3HCC1, R3HDM1, R3HDM2, R3HDM4, RAB10, RAB11A,
RAB11B, RAB11FIP1, RAB11FIP2, RAB11FIP3, RAB11FIP4, RAB11FIP5, RAB12, RAB13, RAB14, RAB15, RAB17, RAB18, RAB19, RAB1A, RAB1B, RAB20, RAB21, RAB22A, RAB23, RAB24, RAB25, RAB26, RAB27A, RAB27B, RAB28,
RAB29, RAB2A, RAB2B, RAB30, RAB31, RAB32, RAB33A, RAB33B, RAB34, RAB35, RAB36, RAB37, RAB39A, RAB39B, RAB3A, RAB3B, RAB3C, RAB3D, RAB3GAP1, RAB3GAP2, RAB3IL1, RAB3IP, RAB40A, RAB40B, RAB40C,
RAB41, RAB43, RAB4A, RAB4B, RAB4BP, RAB5A, RAB5B, RAB5C, RAB5IF, RAB6A, RAB6B, RAB6C, RAB7A, RAB8A, RAB8B, RAB9A, RAB9B, RABAC1, RABEP1, RABEP2, RABEPK, RABGAP1, RABGAP1L, RABGGTA, RABGGTB,
RABIF, RABL2A, RABL2B, RABL3, RABL6, RAC1, RAC2, RAC3, RACGAP1, RACK1, RAD1, RAD17, RAD18, RAD21, RAD21L1, RAD23A, RAD23B, RAD50, RAD51, RAD51AP1, RAD51C, RAD51D, RAD52, RAD54B, RAD54L,
RAD54L2, RAD9A, RADIL, RADX, RAE1, RAF1, RAG2, RAI1, RAI14, RAI2, RALA, RALB, RALBP1, RALGAPA1, RALGAPA2, RALGAPB, RALGDS, RALGPS1, RALGPS2, RALY, RALYL, RAMAC, RAMP1, RAMP3, RAN,
RANBP1, RANBP10, RANBP2, RANBP3, RANBP3L, RANBP6, RANBP9, RANGAP1, RANGRF, RAP1A, RAP1B, RAP1GAP, RAP1GAP2, RAP1GDS1, RAP2A, RAP2B, RAP2C, RAPGEF1, RAPGEF2, RAPGEF3, RAPGEF4, RAPGEF5, RAPGEFL1, RAPH1, RARA,
RARB, RARG, RARRES2, RARS1, RARS2, RASA1, RASA2, RASA3, RASA4, RASA4B, RASAL1, RASAL2, RASAL3, RASD1, RASGEF1A, RASGEF1B, RASGEF1C, RASGRF1, RASGRF2, RASGRP1, RASGRP2, RASGRP3, RASL10A, RASL10B, RASL11B,
RASL12, RASSF1, RASSF2, RASSF4, RASSF5, RASSF8, RAVER1, RAVER2, RB1, RB1CC1, RBAK, RBBP4, RBBP5, RBBP6, RBBP7, RBBP8, RBBP9, RBCK1, RBFOX1, RBFOX2, RBFOX3, RBIS, RBKS, RBL1, RBL2,
RBM10, RBM11, RBM12, RBM12B, RBM14, RBM15, RBM15B, RBM17, RBM18, RBM19, RBM20, RBM22, RBM23, RBM24, RBM25, RBM26, RBM27, RBM28, RBM3, RBM33, RBM34, RBM38, RBM39, RBM42, RBM45,
RBM48, RBM4B, RBM5, RBM6, RBM7, RBM8A, RBMS1, RBMS2, RBMS3, RBMX, RBMX2, RBMXL1, RBMXL2, RBMXL3, RBP1, RBP3, RBP4, RBPJ, RBPMS, RBPMS2, RBSN, RC3H1, RC3H2, RCAN1, RCAN2,
RCAN3, RCBTB1, RCBTB2, RCC1, RCC1L, RCC2, RCCD1, RCHY1, RCL1, RCN1, RCN2, RCOR1, RCOR2, RCOR3, RCSD1, RDH10, RDH11, RDH12, RDH13, RDH14, RDH5, RDX, REC8, RECQL, RECQL5,
REEP1, REEP2, REEP3, REEP4, REEP5, REEP6, RELA, RELCH, RELL1, RELL2, RELN, RELT, REM2, RENBP, REP15, REPIN1, REPS1, REPS2, RER1, RERE, RERG, RERGL, RESF1, RESP18, RET,
RETREG1, RETREG2, RETREG3, RETSAT, REV1, REV3L, REX1BD, REXO1, REXO2, REXO4, RFC1, RFC2, RFC3, RFC4, RFC5, RFFL, RFK, RFNG, RFPL1, RFPL4A, RFT1, RFTN1, RFTN2, RFWD3, RFX1,
RFX2, RFX3, RFX4, RFX5, RFX7, RFX8, RFXANK, RGCC, RGL1, RGL2, RGL4, RGMA, RGMB, RGN, RGP1, RGPD1, RGPD2, RGPD3, RGPD4, RGPD5, RGPD6, RGPD8, RGR, RGS1, RGS10,
RGS11, RGS12, RGS14, RGS16, RGS17, RGS19, RGS2, RGS20, RGS22, RGS3, RGS4, RGS5, RGS6, RGS7, RGS7BP, RGS9, RHBDD1, RHBDD2, RHBDD3, RHBDF1, RHBDF2, RHBDL1, RHBDL3, RHD, RHEB,
RHEX, RHNO1, RHOA, RHOB, RHOBTB1, RHOBTB2, RHOBTB3, RHOC, RHOF, RHOG, RHOH, RHOJ, RHOQ, RHOT1, RHOT2, RHOU, RHOV, RHPN1, RHPN2, RIC1, RIC3, RIC8A, RIC8B, RICTOR, RIDA,
RIF1, RIGI, RILPL1, RILPL2, RIMBP2, RIMKLA, RIMKLB, RIMOC1, RIMS1, RIMS2, RIMS3, RIMS4, RIN1, RIN2, RIN3, RING1, RINT1, RIOK1, RIOK2, RIOK3, RIOX2, RIPK1, RIPK2, RIPOR1, RIPOR2,
RIPOR3, RIT1, RIT2, RITA1, RLF, RLIG1, RLIM, RLN1, RLN2, RMC1, RMDN1, RMDN2, RMDN3, RMI1, RMND1, RMND5A, RMND5B, RMP64, RNASE1, RNASE6, RNASE9, RNASEH1, RNASEH2A, RNASEH2B, RNASEH2C,
RNASEK, RNASEK-C17orf49, RND1, RND2, RND3, RNF10, RNF103, RNF11, RNF111, RNF112, RNF113A, RNF114, RNF115, RNF121, RNF123, RNF125, RNF126, RNF128, RNF13, RNF130, RNF138, RNF139, RNF14, RNF141, RNF144A,
RNF145, RNF146, RNF149, RNF150, RNF157, RNF166, RNF167, RNF168, RNF17, RNF170, RNF175, RNF180, RNF181, RNF182, RNF185, RNF187, RNF19A, RNF19B, RNF2, RNF20, RNF207, RNF212, RNF213, RNF214, RNF216,
RNF220, RNF24, RNF25, RNF26, RNF31, RNF32, RNF32-DT, RNF34, RNF38, RNF4, RNF40, RNF41, RNF43, RNF44, RNF5, RNF6, RNF7, RNF8, RNFT1, RNFT2, RNGTT, RNH1, RNLS, RNMT, RNPC3,
RNPEP, RNPEPL1, RNPS1, RO60, ROBO1, ROBO2, ROBO3, ROBO4, ROCK1, ROCK2, ROGDI, ROM1, ROMO1, ROPN1, ROPN1B, ROPN1L, ROR1, RORA, RORB, RP1, RP1-241P17, RP1L1, RP2, RPA1, RPA2,
RPA3, RPAIN, RPAP1, RPAP2, RPAP3, RPE, RPF1, RPF2, RPGR, RPGRIP1L, RPH3A, RPH3AL, RPIA, RPL10, RPL10A, RPL10L, RPL11, RPL12, RPL13, RPL13A, RPL14, RPL15, RPL17-C18orf32, RPL18, RPL18A,
RPL19, RPL21, RPL22, RPL22L1, RPL23, RPL23A, RPL24, RPL26, RPL26L1, RPL27, RPL27A, RPL28, RPL29, RPL3, RPL30, RPL31, RPL32, RPL34, RPL35, RPL35A, RPL36, RPL36A, RPL36AL, RPL37, RPL37A,
RPL38, RPL39, RPL3L, RPL4, RPL41, RPL5, RPL6, RPL7, RPL7A, RPL7L1, RPL8, RPL9, RPLP0, RPLP1, RPLP2, RPN1, RPN2, RPP14, RPP21, RPP25, RPP30, RPP40, RPRD1A, RPRD1B, RPRD2,
RPRM, RPS10, RPS11, RPS12, RPS13, RPS14, RPS15, RPS15A, RPS16, RPS17, RPS18, RPS19, RPS19BP1, RPS2, RPS20, RPS21, RPS23, RPS24, RPS25, RPS26, RPS27, RPS27A, RPS27L, RPS28, RPS29,
RPS3, RPS3A, RPS4X, RPS4Y1, RPS4Y2, RPS5, RPS6, RPS6KA1, RPS6KA2, RPS6KA3, RPS6KA4, RPS6KA5, RPS6KA6, RPS6KB1, RPS6KB2, RPS6KC1, RPS6KL1, RPS7, RPS8, RPS9, RPSA, RPSA2, RPTOR, RPUSD1, RPUSD2,
RPUSD3, RPUSD4, RRAGA, RRAGB, RRAGC, RRAGD, RRAS, RRAS2, RRBP1, RRH, RRM1, RRM2, RRM2B, RRN3, RRP1, RRP12, RRP15, RRP1B, RRP36, RRP7A, RRP8, RRP9, RRS1, RS1, RSAD1,
RSAD2, RSBN1, RSBN1L, RSF1, RSKR, RSL1D1, RSL24D1, RSPH10B2, RSPH14, RSPH3, RSPH4A, RSPH9, RSPO2, RSPO3, RSPO4, RSPRY1, RSRC2, RSRP1, RSU1, RTBDN, RTCA, RTCB, RTEL1-TNFRSF6B, RTF1, RTF2,
RTKN, RTL3, RTL5, RTL6, RTL8A, RTL8B, RTL8C, RTN1, RTN2, RTN3, RTN4, RTN4IP1, RTN4R, RTN4RL2, RTRAF, RTTN, RUBCN, RUFY1, RUFY2, RUFY3, RUNDC1, RUNDC3A, RUNDC3B, RUNX1, RUNX1T1,
RUSC1, RUSC2, RUSF1, RUVBL1, RUVBL2, RWDD1, RWDD2A, RWDD2B, RWDD3, RWDD4, RXFP1, RXFP2, RXRA, RXRB, RXRG, RXYLT1, RYBP, RYK, RYR1, RYR2, RYR3, S100A1, S100A10, S100A11, S100A13,
S100A16, S100A4, S100A6, S100A8, S100A9, S100B, S100P, S100PBP, S1PR1, S1PR3, S1PR4, S1PR5, SAAL1, SAC3D1, SACK1E, SACK1G, SACK1H, SACM1L, SACS, SAE1, SAFB, SAFB2, SALL1, SALL2, SAMD1,
SAMD10, SAMD12, SAMD14, SAMD4A, SAMD4B, SAMD8, SAMD9, SAMD9L, SAMHD1, SAMM50, SAMTOR, SANBR, SAP130, SAP18, SAP30, SAP30BP, SAP30L, SAPCD2, SAR1A, SAR1B, SARAF, SARDH, SARM1, SARNP, SARS1,
SARS2, SART1, SART3, SASH1, SAT1, SAT2, SATB1, SATB2, SAV1, SAXO1, SAXO6, SBDS, SBF1, SBF2, SBK1, SBNO1, SBNO2, SBSPON, SC5D, SCAF1, SCAF11, SCAF4, SCAF8, SCAI, SCAMP2,
SCAMP3, SCAMP4, SCAMP5, SCAND1, SCAP, SCAPER, SCARA3, SCARA5, SCARB1, SCARB2, SCARF2, SCCPDH, SCD, SCD5, SCFD1, SCFD2, SCG2, SCG3, SCG5, SCGN, SCIN, SCLT1, SCLY, SCMH1, SCML1,
SCN1A, SCN1B, SCN2A, SCN2B, SCN3A, SCN3B, SCN4A, SCN4B, SCN5A, SCN8A, SCN9A, SCNM1, SCNN1D, SCO1, SCO2, SCOC, SCP2, SCP2D1, SCPEP1, SCRG1, SCRIB, SCRN1, SCRN2, SCRN3, SCRT1,
SCRT2, SCUBE1, SCUBE2, SCYL1, SCYL2, SCYL3, SDAD1, SDC1, SDC2, SDC3, SDC4, SDCBP, SDCBP2, SDCCAG8, SDE2, SDF2, SDF2L1, SDF4, SDHA, SDHAF1, SDHAF2, SDHAF4, SDHB, SDHC, SDHD,
SDK1, SDK2, SDR39U1, SDS, SDSL, SEBOX, SEC11A, SEC11C, SEC13, SEC14L1, SEC14L2, SEC14L5, SEC16A, SEC16B, SEC22A, SEC22C, SEC23A, SEC23B, SEC23IP, SEC24A, SEC24B, SEC24C, SEC24D, SEC31A, SEC31B,
SEC61A1, SEC61A2, SEC61B, SEC61G, SEC62, SEC63, SECISBP2, SECISBP2L, SEH1L, SEL1L, SEL1L3, SELENBP1, SELENOF, SELENOH, SELENOI, SELENOK, SELENOM, SELENON, SELENOO, SELENOS, SELENOT, SELENOW, SELL, SELPLG, SEM1,
SEMA3A, SEMA3C, SEMA3E, SEMA4A, SEMA4B, SEMA4C, SEMA4D, SEMA4F, SEMA5A, SEMA5B, SEMA6A, SEMA6B, SEMA6C, SEMA6D, SEMA7A, SENP2, SENP3, SENP5, SENP6, SENP7, SENP8, SEPHS1, SEPHS2, SEPSECS, SEPTIN1,
SEPTIN10, SEPTIN11, SEPTIN14, SEPTIN2, SEPTIN3, SEPTIN4, SEPTIN5, SEPTIN6, SEPTIN7, SEPTIN8, SEPTIN9, SERAC1, SERBP1, SERF1A, SERF1B, SERF2, SERGEF, SERHL2, SERINC1, SERINC2, SERINC3, SERINC5, SERP1, SERP2, SERPINA1,
SERPINA3, SERPINA6, SERPINB1, SERPINB10, SERPINB2, SERPINB6, SERPINB8, SERPINB9, SERPINC1, SERPIND1, SERPINE1, SERPINE2, SERPINF1, SERPINF2, SERPING1, SERPINH1, SERPINI1, SERPINI2, SERTAD1, SERTAD2, SERTAD4, SERTM1, SESN1, SESN2, SESN3,
SESTD1, SET, SETBP1, SETD1A, SETD1B, SETD2, SETD3, SETD4, SETD5, SETD6, SETD7, SETDB1, SETDB2, SETMAR, SETX, SEZ6, SEZ6L, SEZ6L2, SF1, SF3A1, SF3A2, SF3A3, SF3B1, SF3B2, SF3B3,
SF3B4, SF3B5, SF3B6, SFI1, SFMBT1, SFMBT2, SFN, SFPQ, SFRP1, SFRP2, SFRP4, SFSWAP, SFT2D1, SFT2D3, SFXN1, SFXN3, SFXN4, SFXN5, SGCA, SGCB, SGCD, SGCE, SGF29, SGIP1, SGK1,
SGK2, SGMS1, SGMS2, SGPL1, SGPP1, SGSH, SGSM1, SGSM2, SGSM3, SGTA, SGTB, SH2B1, SH2B2, SH2B3, SH2D3C, SH2D4A, SH2D5, SH3BGRL, SH3BGRL2, SH3BGRL3, SH3BP1, SH3BP2, SH3BP4, SH3BP5, SH3BP5L,
SH3D19, SH3GL1, SH3GL2, SH3GL3, SH3GLB1, SH3GLB2, SH3KBP1, SH3PXD2A, SH3PXD2B, SH3RF1, SH3RF2, SH3RF3, SH3TC1, SH3TC2, SH3YL1, SHANK1, SHANK2, SHANK3, SHARPIN, SHB, SHC1, SHC2, SHC3, SHC4, SHCBP1,
SHD, SHE, SHF, SHFL, SHISA4, SHISA5, SHISA6, SHISA7, SHISA9, SHISAL1, SHKBP1, SHLD2, SHMT1, SHMT2, SHOC2, SHPK, SHPRH, SHQ1, SHROOM2, SHROOM3, SHROOM4, SHTN1, SI, SIAE, SIAH1,
SIAH2, SIAH3, SIDT1, SIDT2, SIGLEC10, SIGLEC11, SIGLEC5, SIGMAR1, SIK1, SIK2, SIK3, SIKE1, SIL1, SIMC1, SIN3A, SIN3B, SINHCAF, SIPA1, SIPA1L1, SIPA1L2, SIRAL1, SIRAL2, SIRPA, SIRPB1, SIRPG,
SIRT1, SIRT2, SIRT3, SIRT5, SIRT6, SIRT7, SIVA1, SIX1, SIX5, SKA1, SKA2, SKAP2, SKI, SKIC2, SKIC3, SKIC8, SKIDA1, SKIL, SKP1, SKP2, SLA, SLA2, SLAIN1, SLAIN2, SLBP,
SLC10A3, SLC10A7, SLC11A1, SLC11A2, SLC12A1, SLC12A2, SLC12A3, SLC12A4, SLC12A5, SLC12A6, SLC12A7, SLC12A8, SLC12A9, SLC13A3, SLC13A4, SLC13A5, SLC14A1, SLC15A2, SLC15A3, SLC15A4, SLC15A5, SLC16A1, SLC16A14, SLC16A2, SLC16A3,
SLC16A4, SLC16A9, SLC17A3, SLC17A5, SLC17A6, SLC17A7, SLC18A2, SLC18B1, SLC19A1, SLC19A2, SLC1A1, SLC1A2, SLC1A3, SLC1A4, SLC1A5, SLC1A6, SLC20A1, SLC20A2, SLC22A11, SLC22A15, SLC22A17, SLC22A23, SLC22A3, SLC22A4, SLC22A5,
SLC22A6, SLC22A8, SLC23A2, SLC24A2, SLC24A3, SLC24A4, SLC24A5, SLC25A1, SLC25A10, SLC25A11, SLC25A12, SLC25A13, SLC25A14, SLC25A15, SLC25A16, SLC25A17, SLC25A18, SLC25A19, SLC25A20, SLC25A22, SLC25A23, SLC25A24, SLC25A25, SLC25A26, SLC25A27,
SLC25A28, SLC25A29, SLC25A3, SLC25A30, SLC25A31, SLC25A32, SLC25A33, SLC25A36, SLC25A37, SLC25A38, SLC25A39, SLC25A4, SLC25A40, SLC25A42, SLC25A44, SLC25A45, SLC25A46, SLC25A48, SLC25A5, SLC25A51, SLC25A52, SLC25A6, SLC26A10P, SLC26A11, SLC26A2,
SLC26A4, SLC26A6, SLC26A8, SLC26A9, SLC27A1, SLC27A2, SLC27A3, SLC27A4, SLC28A1, SLC29A1, SLC29A2, SLC29A3, SLC29A4, SLC2A1, SLC2A11, SLC2A12, SLC2A13, SLC2A14, SLC2A2, SLC2A3, SLC2A4RG, SLC2A5, SLC2A6, SLC2A8, SLC30A1,
SLC30A10, SLC30A2, SLC30A3, SLC30A5, SLC30A6, SLC30A7, SLC30A9, SLC31A1, SLC31A2, SLC32A1, SLC33A1, SLC33A2, SLC35A1, SLC35A2, SLC35A4, SLC35A5, SLC35B1, SLC35B2, SLC35B3, SLC35B4, SLC35C1, SLC35D2, SLC35D4, SLC35E1, SLC35E2A,
SLC35E2B, SLC35E3, SLC35E4, SLC35F1, SLC35F2, SLC35F3, SLC35F5, SLC35F6, SLC35G2, SLC35H1, SLC36A1, SLC36A4, SLC37A1, SLC37A3, SLC38A1, SLC38A10, SLC38A11, SLC38A12, SLC38A2, SLC38A5, SLC38A6, SLC38A7, SLC38A9, SLC39A1, SLC39A10,
SLC39A11, SLC39A12, SLC39A13, SLC39A14, SLC39A3, SLC39A4, SLC39A6, SLC39A7, SLC39A8, SLC39A9, SLC3A1, SLC3A2, SLC40A1, SLC41A1, SLC41A2, SLC41A3, SLC43A2, SLC43A3, SLC44A1, SLC44A2, SLC44A5, SLC45A1, SLC45A4, SLC46A1, SLC46A3,
SLC47A1, SLC47A2, SLC48A1, SLC49A4, SLC4A1, SLC4A10, SLC4A11, SLC4A1AP, SLC4A2, SLC4A3, SLC4A4, SLC4A5, SLC4A7, SLC4A8, SLC51A, SLC52A3, SLC5A11, SLC5A6, SLC60A1, SLC61A1, SLC66A1, SLC66A2, SLC66A3, SLC6A1, SLC6A11,
SLC6A12, SLC6A13, SLC6A15, SLC6A17, SLC6A2, SLC6A6, SLC6A7, SLC6A8, SLC6A9, SLC71A1, SLC71A2, SLC71A3P, SLC75A1, SLC7A1, SLC7A10, SLC7A11, SLC7A14, SLC7A2, SLC7A5, SLC7A6, SLC7A6OS, SLC7A7, SLC7A8, SLC8A1, SLC8A2,
SLC8A3, SLC8B1, SLC9A1, SLC9A2, SLC9A4, SLC9A6, SLC9A7, SLC9A8, SLC9A9, SLC9B2, SLC9C1, SLC9D1, SLCO1A2, SLCO1C1, SLCO2B1, SLCO3A1, SLF1, SLF2, SLFN5, SLFNL1, SLIRP, SLIT1, SLIT2, SLIT3, SLITRK1,
SLITRK2, SLITRK3, SLITRK4, SLITRK5, SLK, SLMAP, SLTM, SLU7, SLX9, SMAD1, SMAD2, SMAD3, SMAD4, SMAD5, SMAD6, SMAD7, SMAD9, SMAP1, SMAP2, SMARCA1, SMARCA2, SMARCA4, SMARCA5, SMARCAD1, SMARCAL1,
SMARCB1, SMARCC1, SMARCC2, SMARCD1, SMARCD2, SMARCD3, SMARCE1, SMC1A, SMC1B, SMC2, SMC3, SMC4, SMC5, SMC6, SMCHD1, SMCR8, SMDT1, SMG1, SMG5, SMG6, SMG7, SMG8, SMG9, SMIM11, SMIM14,
SMIM15, SMIM19, SMIM20, SMIM29, SMIM43, SMIM7, SMN1, SMN2, SMNDC1, SMO, SMOC1, SMOC2, SMOX, SMPD1, SMPD2, SMPD3, SMPD4, SMPDL3A, SMPDL3B, SMS, SMTN, SMTNL2, SMU1, SMUG1, SMURF1,
SMURF2, SMYD2, SMYD3, SMYD4, SMYD5, SNAI1, SNAI2, SNAI3, SNAP23, SNAP25, SNAP29, SNAP47, SNAP91, SNAPC1, SNAPC2, SNAPC3, SNAPC5, SNAPIN, SNCA, SNCAIP, SNCB, SNCG, SND1, SNED1, SNF8,
SNHG16, SNHG32, SNIP1, SNN, SNORC, SNPH, SNRK, SNRNP200, SNRNP25, SNRNP27, SNRNP40, SNRNP48, SNRNP70, SNRPA, SNRPA1, SNRPB, SNRPB2, SNRPC, SNRPD1, SNRPD2, SNRPD3, SNRPE, SNRPF, SNRPG, SNRPN,
SNTA1, SNTB1, SNTB2, SNTG1, SNTG2, SNU13, SNUPN, SNURF, SNW1, SNX1, SNX10, SNX11, SNX12, SNX13, SNX14, SNX15, SNX16, SNX17, SNX18, SNX19, SNX2, SNX20, SNX21, SNX22, SNX24,
SNX27, SNX29, SNX3, SNX30, SNX31, SNX32, SNX4, SNX5, SNX6, SNX7, SNX8, SNX9, SOAT1, SOBP, SOCS2, SOCS4, SOCS5, SOCS6, SOCS7, SOD1, SOD2, SOD3, SON, SORBS1, SORBS2,
SORBS3, SORCS1, SORCS2, SORCS3, SORD, SORL1, SORT1, SOS1, SOS2, SOSTDC1, SOWAHA, SOWAHC, SOWAHD, SOX10, SOX11, SOX12, SOX13, SOX15, SOX17, SOX2, SOX21, SOX3, SOX4, SOX5, SOX6,
SOX7, SOX8, SOX9, SP1, SP100, SP110, SP2, SP3, SP4, SP8, SP9, SPA17, SPACDR, SPAG16, SPAG5, SPAG6, SPAG7, SPAG8, SPAG9, SPARC, SPARCL1, SPART, SPAST, SPATA13, SPATA17
